Organism: Mus musculus
Source: miEAA, GO Annotations indirect mature

microRNAs (1):
mmu-miR-181b-5p

microRNA set: dihydrobiopterin metabolic process (GO:0051066)
